lacrimation abnormality
Homo sapiens, Harmonizome dataset HPO Gene-Disease Associations

Abnormality of tear production. (Human Phenotype Ontology, HP_0000632)

Link: http://compbio.charite.de/hpoweb/showterm?id=HP:0000632
Set type: phenotype
Association: gene-phenotype associations by mapping disease genes to disease phenotypes
Measurement: association by data aggregation

Genes (55):
- SOX10 (SRY-box transcription factor 10)
- GTF2I (general transcription factor IIi)
- UBR1 (ubiquitin protein ligase E3 component n-recognin 1)
- FGF10 (fibroblast growth factor 10)
- GJB6 (gap junction protein beta 6)
- PAX1 (paired box 1)
- TWIST2 (twist family bHLH transcription factor 2)
- COL2A1 (collagen type II alpha 1 chain)
- DKC1 (dyskerin pseudouridine synthase 1)
- SETBP1 (SET binding protein 1)
- CLIP2 (CAP-Gly domain containing linker protein 2)
- SEMA3E (semaphorin 3E)
- GTF2IRD1 (GTF2I repeat domain containing 1)
- FREM2 (FRAS1 related extracellular matrix 2)
- SMARCE1 (SWI/SNF related BAF chromatin remodeling complex subunit E1)
- FREM1 (FRAS1 related extracellular matrix 1)
- FOXP1 (forkhead box P1)
- FGFR2 (fibroblast growth factor receptor 2)
- LIFR (LIF receptor subunit alpha)
- BIRC3 (baculoviral IAP repeat containing 3)
- LIMK1 (LIM domain kinase 1)
- SEMA4A (semaphorin 4A)
- FGFR3 (fibroblast growth factor receptor 3)
- SMARCA4 (SWI/SNF related BAF chromatin remodeling complex subunit ATPase 4)
- TBL2 (transducin beta like 2)
- ARID1A (AT-rich interaction domain 1A)
- SIX1 (SIX homeobox 1)
- PTDSS1 (phosphatidylserine synthase 1)
- BAZ1B (bromodomain adjacent to zinc finger domain 1B)
- GRIP1 (glutamate receptor interacting protein 1)
- EYA1 (EYA transcriptional coactivator and phosphatase 1)
- GMPPA (GDP-mannose pyrophosphorylase A)
- PAX3 (paired box 3)
- DST (dystonin)
- CHD7 (chromodomain helicase DNA binding protein 7)
- ERCC8 (ERCC excision repair 8, CSA ubiquitin ligase complex subunit)
- KAT6B (lysine acetyltransferase 6B)
- ARID1B (AT-rich interaction domain 1B)
- TINF2 (TERF1 interacting nuclear factor 2)
- TFAP2A (transcription factor AP-2 alpha)
- FRAS1 (Fraser extracellular matrix complex subunit 1)
- ERCC6 (ERCC excision repair 6, chromatin remodeling factor)
- TP63 (tumor protein p63)
- OCRL (OCRL inositol polyphosphate-5-phosphatase)
- SIX5 (SIX homeobox 5)
- COL11A2 (collagen type XI alpha 2 chain)
- SCN9A (sodium voltage-gated channel alpha subunit 9)
- NOP10 (NOP10 ribonucleoprotein)
- SOX11 (SRY-box transcription factor 11)
- ELN (elastin)
- MALT1 (MALT1 paracaspase)
- ELP1 (elongator acetyltransferase complex subunit 1)
- AAAS (aladin WD repeat nucleoporin)
- RFC2 (replication factor C subunit 2)
- SMARCB1 (SWI/SNF related BAF chromatin remodeling complex subunit B1)
